Cell type: Macrophage, Mandibular alveolar bone
Species: Mus musculus
Database: CellMarker 2.0
Cell Ontology: CL:0000235
Papers: Mapping the immune microenvironment for mandibular alveolar bone homeostasis at single-cell resolution. Bone research 2021 (PMID 33723232)
Tissue: Mandibular alveolar bone
Condition: normal

Marker genes (1):
- Csf1r (colony stimulating factor 1 receptor): experiment (PMID 33723232)
